glycolipid biosynthetic process (GO:0009247)
Drosophila melanogaster, FlyEnrichr library GO Biological Process GeneRIF

Set type: genes linked to the term through PubMed papers that mention both

Genes (13):
192347 Acsl bchs Egfr Gal Gba1a Gba1b Graf htl InR ninaE Sap-r Sirt2
